GOBP_RIBOSOMAL_LARGE_SUBUNIT_BIOGENESIS
Mus musculus, MSigDB 2026.2.Mm, GO biological process

ribosomal large subunit biogenesis

Exact source: GO:0042273

Members (79):
- Afg2a (AFG2 AAA ATPase homolog A)
- Afg2b (AFG2 AAA ATPase homolog B)
- Airim (AFG2 interacting ribosome maturation factor)
- Bop1 (block of proliferation 1)
- Brix1 (BRX1, biogenesis of ribosomes)
- Cinp (cyclin dependent kinase 2 interacting protein)
- Ddx18 (DEAD box helicase 18)
- Ddx28 (DEAD box helicase 28)
- Ddx54 (DEAD box helicase 54)
- Ddx55 (DEAD box helicase 55)
- Dhx30 (DExH-box helicase 30)
- Ebna1bp2 (EBNA1 binding protein 2)
- Eif6 (eukaryotic translation initiation factor 6)
- Fastkd2 (FAST kinase domains 2)
- Ftsj3 (FtsJ RNA 2'-O-methyltransferase 3)
- Gtf3a (general transcription factor III A)
- Gtpbp10 (GTP-binding protein 10 (putative))
- Gtpbp4 (GTP binding protein 4)
- Gtpbp6 (GTP binding protein 6 (putative))
- Gtpbp8 (GTP-binding protein 8 (putative))
- Heatr3 (HEAT repeat containing 3)
- Las1l (LAS1-like (S. cerevisiae))
- LTO1 (ABCE maturation factor)
- Mak16 (MAK16 homolog)
- Malsu1 (mitochondrial assembly of ribosomal large subunit 1)
- Mdn1 (midasin AAA ATPase 1)
- Mrm2 (mitochondrial rRNA methyltransferase 2)
- Mrm3 (mitochondrial rRNA methyltransferase 3)
- Mrto4 (mRNA turnover 4, ribosome maturation factor)
- mt-Rnr2 (16S rRNA, mitochondrial)
- Mterf4 (mitochondrial transcription termination factor 4)
- Mtg1 (mitochondrial ribosome-associated GTPase 1)
- Mtg2 (mitochondrial ribosome associated GTPase 2)
- Ndufab1 (NADH:ubiquinone oxidoreductase subunit AB1)
- Nip7 (NIP7, nucleolar pre-rRNA processing protein)
- Nle1 (notchless homolog 1)
- Noc2l (NOC2 like nucleolar associated transcriptional repressor)
- Nol9 (nucleolar protein 9)
- Nop16 (NOP16 nucleolar protein)
- Nop2 (NOP2 nucleolar protein)
- Nop53 (NOP53 ribosome biogenesis factor)
- Npm1 (nucleophosmin 1)
- Nsa2 (NSA2 ribosome biogenesis homolog)
- Nsun2 (NOL1/NOP2/Sun domain family member 2)
- Nsun4 (NOL1/NOP2/Sun domain family, member 4)
- Nvl (nuclear VCP-like)
- Pak1ip1 (PAK1 interacting protein 1)
- Pes1 (pescadillo ribosomal biogenesis factor 1)
- Ppan (peter pan homolog)
- Rbm34 (RNA binding motif protein 34)
- Rcc1l (reculator of chromosome condensation 1 like)
- Rpf1 (ribosome production factor 1 homolog)
- Rpf2 (ribosome production factor 2 homolog)
- Rpl10l (ribosomal protein L10-like)
- Rpl11 (ribosomal protein L11)
- Rpl14 (ribosomal protein L14)
- Rpl24 (ribosomal protein L24)
- Rpl35 (ribosomal protein L35)
- Rpl35a (ribosomal protein L35A)
- Rpl37 (ribosomal protein L37)
- Rpl5 (ribosomal protein L5)
- Rpl7 (ribosomal protein L7)
- Rpl7a (ribosomal protein L7A)
- Rpl7l1 (ribosomal protein L7-like 1)
- Rrp15 (ribosomal RNA processing 15 homolog)
- Rrs1 (ribosome biogenesis regulator 1)
- Rsl24d1 (ribosomal L24 domain containing 1)
- Sdad1 (SDA1 domain containing 1)
- Surf6 (surfeit gene 6)
- Tma16 (translation machinery associated 16)
- Trmt112 (tRNA methyltransferase 11-2)
- Tsr2 (TSR2 20S rRNA accumulation)
- Tufm (Tu translation elongation factor, mitochondrial)
- Urb1 (URB1 ribosome biogenesis 1 homolog (S. cerevisiae))
- Wdr12 (WD repeat domain 12)
- Wdr74 (WD repeat domain 74)
- Zfp622 (zinc finger protein 622)
- Znhit3 (zinc finger, HIT type 3)
- Znhit6 (zinc finger, HIT type 6)
